G protein-coupled receptor signaling pathway involved in heart process
Rattus norvegicus, Gene Ontology annotations

An G protein-coupled receptor signaling pathway which contributes to a circulatory system process carried out by the heart.

Identifier: GO:0086103
Synonyms: G-protein coupled receptor signaling pathway involved in heart process; G-protein coupled receptor signalling pathway involved in heart process; GPCR signaling pathway involved in cardiac process; GPCR signaling pathway involved in heart process
Parent terms: is a G protein-coupled receptor signaling pathway; part of heart process
Aspect: biological process
Evidence codes: ISO sequence orthology; ISS sequence or structural similarity

Genes annotated directly (1):
- Ramp3 (receptor activity modifying protein 3): involved in, ISS; ISO
